# vitamin D binding

Organism: Bos taurus
Source: Gene Ontology annotations
Aspect: molecular function
Evidence codes: IBA biological aspect of ancestor; IEA electronic annotation

Binding to vitamin D, any of a group of related, fat-soluble compounds that are derived from delta-5,7 steroids and play a central role in calcium metabolism. Specific forms of vitamin D include calciferol (ergocalciferol; vitamin D2) and cholecalciferol (calciol; vitamin D3).

Genes annotated directly (2):
- VDR (vitamin D receptor): enables, IBA
- GC (GC vitamin D binding protein): enables, IEA; IBA

Identifier: GO:0005499
Parent terms: is a steroid binding; is a vitamin binding
Child terms with annotated genes: D3 vitamins binding (1)
